Disease: encephalopathy due to defective mitochondrial and peroxisomal fission 2
Species: Xenopus laevis
Database: Alliance of Genome Resources disease annotations
Description: A syndrome characterized by delayed psychomotor development, severe hypotonia with inability to walk, microcephaly, and abnormal signals in the basal ganglia that has material basis in homozygous or compound heterozygous mutation in the MFF gene on chromosome 2q36.
Identifier: DOID:0060994
Synonyms: EMPF2; Leigh-like basal ganglia disease-optic atrophy-peripheral neuropathy syndrome; MFF-RELATED CONDITION; MFF-related encephalopathy due to mitochondrial and peroxisomal fission defect
Parent terms: is a autosomal recessive disease; is a Encephalopathy due to Defective Mitochondrial and Peroxisomal Fission
Evidence codes: IEA electronic annotation

Associated genes (2):
- mff.S (mitochondrial fission factor S homeolog): implicated via orthology, IEA based on MFF (Hsa)
- mff.L (mitochondrial fission factor L homeolog): implicated via orthology, IEA based on MFF (Hsa)
